Gene list: Other specified diseases of sebaceous glands
Species: Homo sapiens
Database: Enrichr library PheWeb 2019
Set type: genes mapped to variants associated with a trait
Resource: http://pheweb.sph.umich.edu/

Genes (24):
- COPZ1 (coat protein complex I subunit zeta 1)
- GABRB2 (gamma-aminobutyric acid type A receptor subunit beta2)
- HACE1 (HECT domain and ankyrin repeat containing E3 ubiquitin protein ligase 1)
- LHX5 (LIM homeobox 5)
- LINGO2 (leucine rich repeat and Ig domain containing 2)
- LTN1 (listerin E3 ubiquitin protein ligase 1)
- MAML3 (mastermind like transcriptional coactivator 3)
- MAP1A (microtubule associated protein 1A)
- MAPDA (N6-Methyl-AMP deaminase)
- NFE2 (nuclear factor, erythroid 2)
- NPHP4 (nephrocystin 4)
- NT5E (5'-nucleotidase ecto)
- PLCB1 (phospholipase C beta 1)
- PPIP5K1 (diphosphoinositol pentakisphosphate kinase 1)
- PPP4R4 (protein phosphatase 4 regulatory subunit 4)
- PREP (prolyl endopeptidase)
- RUNX1 (RUNX family transcription factor 1)
- RYR3 (ryanodine receptor 3)
- SLCO5A1 (solute carrier organic anion transporter family member 5A1)
- TGM5 (transglutaminase 5)
- TGM7 (transglutaminase 7)
- TP53BP1 (tumor protein p53 binding protein 1)
- TUBGCP4 (tubulin gamma complex component 4)
- ZNF83 (zinc finger protein 83)
